# surface intraepithelial CD4-CD8- lymphocyte alpha/beta, large intestine

Organism: Homo sapiens
Source: Human Reference Atlas ASCT+B tables
Organ: large intestine
References: PMID:7495755; https://doi.org/10.1093/intimm/7.9.1473

Gene markers (5):
CD7, CD2, CD5, CD3-TCR, CD3

Protein markers (5):
- CD2 (CD2 molecule)
- CD3
- CD5 (CD5 molecule)
- CD7 (CD7 molecule)
- TCR alpha/beta

Located in: lymphocyte; lamina propria
